Organism: Homo sapiens
Source: miEAA, miRTarBase mature

microRNAs (4):
hsa-miR-542-3p, hsa-miR-5190, hsa-miR-219b-3p, hsa-miR-146b-5p

microRNA set: POMT2
